Organism: Macaca mulatta
Source: Gene Ontology annotations
Aspect: biological process
Evidence codes: IEA electronic annotation

Genes annotated directly (1):
- BAP1 (BRCA1 associated deubiquitinase 1): involved in, IEA

GO term: thrombocyte differentiation
The process in which a relatively unspecialized myeloid precursor cell acquires the specialized features of a thrombocyte, a nucleated cell found in all vertebrates but mammals involved in hemostasis.
Identifier: GO:0002574
Parent terms: is a myeloid cell differentiation
